hsa-miR-4491
Homo sapiens, Harmonizome dataset TargetScan Predicted Conserved microRNA Targets

Link: http://www.targetscan.org/cgi-bin/targetscan/vert_70/targetscan.cgi?mirg=hsa-miR-4491
Set type: microRNA
Association: target gene-microRNA associations predicted using conserved miRNA seed sequences
Measurement: association by computational motif search

Genes (131):
GMEB1, LATS2, SOX10, RMDN2, ANXA7, ZNF207, MGAT4B, HMCN1, PRKAA1, PSMA8, MBNL1, CCNT2, PGK1, FAM222B, LANCL3, ADGRA2, TFB1M, GPHN, AFG2A, ZNF8, ITGB3, TDRD1, CTDP1, PALM2AKAP2, KHDRBS2,
CUX1, SETD6, WNK1, HECW1, CLTC, CNIH1, TIA1, PABPC1L2B, PDZD2, AEBP2, PABPC1L2A, FBXL19, GSPT1, NCK2, OVOL1, AFF4, GRIN2D, TSC1, ZYG11B, ARAP2, STC1, GINS2, AMMECR1, SEC63, ZFP36L1,
TANC2, LPP, ARID2, PDCD6IP, TENT5C, PDIA6, ATP6V0D2, MDGA1, PHIP, LRRCC1, TADA1, MYSM1, SCN8A, MSI1, KCMF1, SACM1L, ZNF532, JUND, PAXBP1, TRIM9, HOOK3, PSEN1, IGF1, EIF4B, CNOT2,
MAP3K8, RANBP10, BBLN, PTGS2, PHF20L1, STAG2, MAP3K12, IVNS1ABP, SEMA6A, THSD4, RIMS1, RAB3GAP2, ADD1, WWP2, MARK1, BSN, VSIG1, MAP3K20, SEM1, RYBP, CNP, ARID1B, HOOK1, CAMTA1, NALF2,
ZIC1, BABAM2, PRR11, NLK, ENY2, DGKG, FBXO41, FBXL20, AP3M1, ATRX, PTPN14, THRB, ZSCAN22, DRC4, NFIA, CAPRIN1, EBF3, DNAJC5, ZDHHC3, TMEM127, LMO4, TSHZ2, SPRY3, PAX7, TCF4,
NFIB, AAK1, KPNA6, SH3PXD2A, DCX, METTL8
